Organism: Homo sapiens
Source: ChEA3, ARCHS4 co-expression library
Content: the 300 genes whose expression follows the factor's most closely across public RNA-seq samples

Co-expressed genes (300):
SPATA16, LDHC, DNAH8, MAEL, CEP350, LYZL4, PDHA2, GTF2A1L, CATSPERT, SLC9B1P1, PPP1R2B, LCA5L, CCDC70, DNAI4, SPAG17, PPP3R2, TMEM247, TMEM89, SPACA1, ZNRF4, PDCL2P1, HIPK4, MS4A5, CCDC30, TUBA3E,
DYNLRB2, APOOP3, TAF5, ERICH6B, ANKRD45, NKAPL, TEX38, HMGB4, TSACC, PCOTH, CYCSP43, TGIF2LX, VN1R64P, SOX5P1, CCDC110, ZMYND12, DDX25, IQUB, CCER1, FAM177A1P1, NME5, PPP1R2P5, ARHGAP28, CATSPERQ, DNAJB3P,
OR11K2P, OR4N2, RIBC2, SPANXD, TNPO1P2, GJA9, CCDC28A-AS1, AMN1, ZSWIM2, SPATS1, CD200R1L, ARAFP3, CDKN3, SLC2A14, H2AB1, CETN1, CYCSP32, TCP10L, HMGB3P22, TTC29, MFAP3, OR4M1, RPL10L, FAHD2P1, C1QTNF9B,
GGN, HOXD8, RPS12P18, GKAP1, REC114, TUBB8P5, DYDC1, DRC2, MRPS16P1, TTLL13, SPACA4, TOMM20P1, MORF4L1P5, KRABD1, MLF1, CYCSP6, WDR93, ZC3H14, SAP18P3, PTTG3P, OFD1P6Y, NEK2, HMGB3P31, ACSM6, SUMO2P15,
TPD52L3, IGSF11, GGPS1, SPANXN5, TUBA3GP, CDIPTOSP, CT83, CFAP210, UQCRBP2, MBD3L1, VDAC2P3, APOOP4, ANKRD7, CCDC172, RPS20P25, GK2, XRCC6P3, SPA17, THAP6, PPP1R2P4, TCP10L3, SLC2A3P2, SLC9B1P2, SPANXA1, SPANXA2,
SYCE3, PCDHB3, RBAK-RBAKDN, ERICH3, NPIPB1P, ART2P, COX7B2, IQCH, DYNLT2, SUMO2P7, MTX1LP, NEK2P2, TMCO2, MRPS9, PPP1R2P1, TENT5D, ACTRT3, ZNF299P, RPL29P3, C1QTNF9, MORF4, RPL7P39, COX7A2P2, PTTG2, TDP1,
ADAD1, CMTM2, MRPS18CP6, EEF1A1P20, PPP1R2P2, CYCSP4, NEK2P4, OFD1P2Y, TMEM210, UBE2L5, RPL9P16, ROPN1, DKKL1, TP53TG3D, SLC2A3P4, GTSF1, ABCA17P, RPL7P31, ZNF829, COX4I1P1, PGPEP1L, TUBG1P, ARMC2, SERTAD4BP, SLC9B1,
PPP1R2P10, CCT6B, VDAC2P1, TCP11, NUP210L, CYCSP55, SLC25A3P1, PPP1R36, CIMAP3, SPANXC, GSTM3P2, CYP4F35P, PSMD4P1, LRRC63, PIH1D2, TUBB4AP1, C3orf86P, FAM182B, IZUMO2, YWHAEP5, TOMM20P4, NDUFA5P11, KDM4D, EFCAB10, SUMO2P20,
PPP1R42, SH3GL3, OR7E109P, ACTL7B, TBPL1, DPY19L2P3, UQCRBP1, DNAI2, XRCC6P5, SLC9A2, PIP5K1B, HINT1P1, ACRV1, FAHD2A, MCHR2, RAD21L1, RAP1GDS1, GTF2A2, TECRP2, XRCC6P1, MORC3, TSKS, GSTM3, SF3B6, UBA52P7,
TGIF2LY, FOXS1, ACTL7A, ADAM7, TMCO5A, SUB1P1, GSG1, PDCD4, SPATA1, LYPD4, CCDC148, URGCP-MRPS24, PSORS1C1, MRPS18C, CCDC54, ANKRD30BP1, MORF4L1P1, ROPN1L, COX5AP2, OARD1, SLC35E4, SAP18P2, GNG5, TP53TG3, RPL7P58,
DYDC2, APOO, MMEL1, ARL5AP4, RPL29P30, RPL29P12, CYP4F29P, HSFY1, SPAG5, TCP10L2, CCDC62, FAM229B, UBE2V1P1, RPL23AP89, RPL27AP8, OFD1P17, RPL9P2, KCNJ14, TAS2R13, RPL5P20, DBF4P1, RPL5P30, RPL9P28, SUZ12P1, BBOF1,
DYNLT2B, RPL7P48, CDC42BPA, FAM209A, TMEM232, RGL4, SIM1, RPL7AP64, FAM209B, ZPBP, MORN5, NUPR2, SUMO2P6, RPL15P1, MTND4P10, CCDC169, SOX30, RPL26P35, SPATA4, RPP38, FAM177A1, GABRG3, XRCC6P2, SIRT4, ETFRF1

Transcription factor: ZNF563 (zinc finger protein 563)
